Organism: Homo sapiens
Source: Enrichr library Virus-Host PPI P-HIPSTer 2020
Set type: human proteins that interact, or are predicted to interact, with a virus or viral protein
Resource: http://phipster.org/

Genes (14):
YWHAQ, NPM1, GRB2, BRCA1, SFN, YWHAZ, AP2A1, SRC, YWHAH, YWHAE, YWHAG, YWHAB, CTNNB1, STAT1

Gene list: Human bocavirus 2 VP2
